Organism: Homo sapiens
Source: Harmonizome dataset HMDB Metabolites of Enzymes
Set type: metabolite
Association: protein-metabolite associations by manual literature curation
Measurement: association by literature curation

Genes (34):
LIPC, LIPF, PNLIP, PNLIPRP1, PNLIPRP2, CPT2, APOC3, PNPLA3, APOA1, MOGAT3, P4HB, CD36, PLB1, PNPLA4, CES1, LPL, MTTP, LIPA, CPT1B, DGAT1, MOGAT2, APOE, CETP, MOGAT1, CEL,
LIPE, CPT1A, APOB, DGAT2, MGLL, APOA5, SLC27A1, APOA4, LIPG

Gene set: TG(20:2n6/18:1(9Z)/20:5(5Z,8Z,11Z,14Z,17Z))
Link: http://www.hmdb.ca/metabolites/HMDB53403
